GO0044267 cellular protein metabolic process
Mus musculus, miEAA, miRWalk GO mature

microRNAs (9):
- mmu-miR-30e-5p
- mmu-miR-362-5p
- mmu-miR-9-5p
- mmu-miR-124-3p
- mmu-miR-297a-5p
- mmu-miR-181a-5p
- mmu-miR-324-3p
- mmu-miR-340-5p
- mmu-miR-1a-3p
